Organism: Homo sapiens
Source: Orphanet rare diseases and associated genes

Associated genes (1):
- PRNP (prion protein (Kanno blood group)): disease-causing germline mutation(s), PMID:21416485

Disease: Familial Alzheimer-like prion disease
Familial Alzheimer-like prion disease is an exceedingly rare form of prion disease characterized by the neuropathological features of Alzheimer disease including memory impairment and depression, related to abnormal prion protein (PrP) caused by a gene mutation in PRNP. Patients present with a prolonged, atypical course (absence of myoclonus or ataxia) unlike other forms of prion disease with severe neurofibrillary tangle pathology and high levels of cerebral amyloidosis.
Identifier: ORPHA:280397
Parent terms: is a Inherited human prion disease
